Gene list: MP:0010067 increased red blood cell distribution width
Species: Mus musculus
Database: Enrichr library MGI Mammalian Phenotype 2017
Set type: genes associated with a phenotype

Genes (37):
- Adgrf5 (adhesion G protein-coupled receptor F5)
- Ahsp (alpha hemoglobin stabilizing protein)
- Aoc1 (amine oxidase, copper-containing 1)
- Arpc1b (actin related protein 2/3 complex, subunit 1B)
- Atp4a (ATPase, H+/K+ exchanging, gastric, alpha polypeptide)
- C8ORF4
- Cand2 (cullin associated and neddylation dissociated 2 (putative))
- Dbn1 (drebrin 1)
- Disc1 (disrupted in schizophrenia 1)
- Entpd6 (ectonucleoside triphosphate diphosphohydrolase 6)
- Fbxo7 (F-box protein 7)
- Galnt18 (polypeptide N-acetylgalactosaminyltransferase 18)
- Hbb-b1 (hemoglobin, beta adult major chain)
- Ireb2 (iron responsive element binding protein 2)
- Kcne2 (potassium voltage-gated channel, Isk-related subfamily, gene 2)
- Klf13 (Kruppel-like transcription factor 13)
- Klf3 (Kruppel-like transcription factor 3 (basic))
- Lpin2 (lipin 2)
- Lztr1 (leucine-zipper-like transcriptional regulator, 1)
- Mir144 (microRNA 144)
- Mir451a (microRNA 451a)
- Natd1 (N-acetyltransferase domain containing 1)
- Pld3 (phospholipase D family member 3)
- Prkaa1 (protein kinase, AMP-activated, alpha 1 catalytic subunit)
- Prkab1 (protein kinase, AMP-activated, beta 1 non-catalytic subunit)
- Prkag1 (protein kinase, AMP-activated, gamma 1 non-catalytic subunit)
- Prkg1 (protein kinase, cGMP-dependent, type I)
- Rsad1 (radical S-adenosyl methionine domain containing 1)
- Runx1 (runt related transcription factor 1)
- Slc25a30 (solute carrier family 25, member 30)
- Tal1 (T cell acute lymphocytic leukemia 1)
- Tmprss6 (transmembrane serine protease 6)
- Ttc28 (tetratricopeptide repeat domain 28)
- Ulk1 (unc-51 like kinase 1)
- Vps13c (vacuolar protein sorting 13C)
- Wars1 (tryptophanyl-tRNA synthetase1)
- Zfpm1 (zinc finger protein, multitype 1)
